laminin-332 trimer
Canis lupus familiaris, Gene Ontology annotations

A laminin complex composed of alpha3, beta3 and gamma2 polypeptide chains.

Identifier: GO:0005610
Synonyms: laminin-3A32 complex; laminin-5A complex
Parent terms: is a laminin trimer
Aspect: cellular component
Evidence codes: IEA electronic annotation

Genes annotated directly (3):
- LAMC2 (laminin subunit gamma 2): part of, IEA
- LAMB3 (laminin subunit beta 3): part of, IEA
- LAMA3 (laminin subunit alpha 3): part of, IEA
